CDHR2 (Homo sapiens): relations recorded in curated interaction databases

CDHR2 interacts with CDHR5 (IntAct) [PMID 24725409]; FBXO2 (BioGRID) [PMID 33961781]; HIP1R (BioGRID) [PMID 33961781]; LAMB1 (BioGRID) [PMID 33961781]; LGALS1 (BioGRID) [PMID 33961781]; MAST2 (IntAct/BioGRID/HPRD) [PMID 12117771]; MRS2 (BioGRID) [PMID 33961781]; MYO7B (IntAct) [PMID 24725409]; NF1 (BioGRID) [PMID 33961781]; RPS6KA2 (IntAct/BioGRID) [PMID 32707033]; RPS6KA6 (IntAct/BioGRID) [PMID 32707033]; SURF1 (BioGRID) [PMID 33961781]; TBCD (BioGRID) [PMID 33961781]; TMTC2 (BioGRID) [PMID 33961781]; USH1C (IntAct) [PMID 24725409].